# Amiloride

Organism: Homo sapiens
Source: Harmonizome dataset CTD Gene-Chemical Interactions
Set type: chemical
Association: gene-chemical associations by manual literature curation
Measurement: association by literature curation

A monocarboxylic acid amide that is N-carbamimidoylpyrazine-2-carboxamide substituted by amino groups at positions 3 and 5 and a chloro group at position 6. (Chemical Entities of Biological Interest Ontology, CHEBI_2639)

Genes (61):
- AGT (angiotensinogen)
- AKT1 (AKT serine/threonine kinase 1)
- ALB (albumin)
- AOC1 (amine oxidase copper containing 1)
- ASIC3 (acid sensing ion channel subunit 3)
- ATP6V1B1 (ATPase H+ transporting V1 subunit B1)
- CACNA1H (calcium voltage-gated channel subunit alpha1 H)
- CALCA (calcitonin related polypeptide alpha)
- CASP3 (caspase 3)
- CASP8 (caspase 8)
- CASP9 (caspase 9)
- CCL2 (C-C motif chemokine ligand 2)
- CCL3 (C-C motif chemokine ligand 3)
- CCNB1 (cyclin B1)
- CFTR (CF transmembrane conductance regulator)
- CXCL2 (C-X-C motif chemokine ligand 2)
- CXCL8 (C-X-C motif chemokine ligand 8)
- CYCS (cytochrome c, somatic)
- EIF2A (eukaryotic translation initiation factor 2A)
- ERBB2 (erb-b2 receptor tyrosine kinase 2)
- ERN1 (endoplasmic reticulum to nucleus signaling 1)
- FOS (Fos proto-oncogene, AP-1 transcription factor subunit)
- HSPA5 (heat shock protein family A (Hsp70) member 5)
- IFNA2 (interferon alpha 2)
- IFNG (interferon gamma)
- IL12B (interleukin 12B)
- IL1B (interleukin 1 beta)
- ITGAL (integrin subunit alpha L)
- KLK1 (kallikrein 1)
- MAPK1 (mitogen-activated protein kinase 1)
- MAPK3 (mitogen-activated protein kinase 3)
- MAPK8 (mitogen-activated protein kinase 8)
- MAPK9 (mitogen-activated protein kinase 9)
- NFKB1 (nuclear factor kappa B subunit 1)
- NFKBIA (NFKB inhibitor alpha)
- PARP1 (poly(ADP-ribose) polymerase 1)
- PDPK1 (3-phosphoinositide dependent protein kinase 1)
- PDX1 (pancreatic and duodenal homeobox 1)
- PKD2 (polycystin 2, transient receptor potential cation channel)
- PLAU (plasminogen activator, urokinase)
- PLG (plasminogen)
- PPP1CA (protein phosphatase 1 catalytic subunit alpha)
- PTGS2 (prostaglandin-endoperoxide synthase 2)
- RELA (RELA proto-oncogene, NF-kB subunit)
- SCNN1A (sodium channel epithelial 1 subunit alpha)
- SCNN1B (sodium channel epithelial 1 subunit beta)
- SCNN1G (sodium channel epithelial 1 subunit gamma)
- SELE (selectin E)
- SLC12A4 (solute carrier family 12 member 4)
- SLC22A2 (solute carrier family 22 member 2)
- SLC26A4 (solute carrier family 26 member 4)
- SLC31A1 (solute carrier family 31 member 1)
- SLC47A1 (solute carrier family 47 member 1)
- SLC52A3 (solute carrier family 52 member 3)
- SLC9A2 (solute carrier family 9 member A2)
- TNF (tumor necrosis factor)
- TNFSF10 (TNF superfamily member 10)
- TRPA1 (transient receptor potential cation channel subfamily A member 1)
- TRPC1 (transient receptor potential cation channel subfamily C member 1)
- TRPC6 (transient receptor potential cation channel subfamily C member 6)
- VEGFA (vascular endothelial growth factor A)

Link: http://ctdbase.org/detail.go?type=chem&acc=D000584
